Organism: Bos taurus
Source: Gene Ontology annotations
Aspect: biological process
Evidence codes: IEA electronic annotation; IGI genetic interaction

Genes annotated directly (2):
- SLC1A3 (solute carrier family 1 member 3): involved in, IGI with UniProtKB:A0A3Q1LFK0, UniProtKB:A0A3Q1M3C0, UniProtKB:A0A3Q1MR13, UniProtKB:A0A3Q1MV72 (has target start location basal plasma membrane; has target end location apical plasma membrane; part of L-aspartate transmembrane transport; has target start location basal plasma membrane; has target end location apical plasma membrane) PMID:22392649; IEA
- SLC1A1 (solute carrier family 1 member 1): involved in, IGI with UniProtKB:A0A3Q1LFK0, UniProtKB:A0A3Q1M3C0, UniProtKB:A0A3Q1MR13, UniProtKB:A0A3Q1MV72 (has target start location basal plasma membrane; has target end location apical plasma membrane; part of L-aspartate transmembrane transport; has target start location basal plasma membrane; has target end location apical plasma membrane) PMID:22392649; IEA

Genes annotated directly: involved in, IEA (8):
- AGER (advanced glycosylation end-product specific receptor)
- LOC509034 (heme transporter FLVCR2)
- SLC16A2 (solute carrier family 16 member 2)
- SLC1A2 (solute carrier family 1 member 2)
- SLC1A6 (solute carrier family 1 member 6)
- SLC1A7 (solute carrier family 1 member 7)
- SLC5A1 (solute carrier family 5 member 1)
- SLC5A6 (solute carrier family 5 member 6)

Further genes annotated to more specific terms (4):
ABCG2, SLC27A1, MFSD2A, FABP5

GO term: transport across blood-brain barrier
The directed movement of substances (e.g. macromolecules, small molecules, ions) through the blood-brain barrier.
Identifier: GO:0150104
Synonyms: transport across BBB; transport across blood brain barrier
Parent terms: is a vascular transport
Child terms with annotated genes: lipid transport across blood-brain barrier (3); xenobiotic transport across blood-brain barrier (1)
